Gene list: insulin-like growth factor receptor signaling pathway (GO:0048009)
Species: Danio rerio
Database: FishEnrichr library GO Biological Process GeneRIF Predicted zscore
Set type: genes predicted for the term from their co-expression with genes already linked to it

Genes (90):
- adgra2 (adhesion G protein-coupled receptor A2)
- agt (angiotensinogen)
- aldh1l1 (aldehyde dehydrogenase 1 family, member L1)
- amotl2a (angiomotin like 2a)
- cat (catalase)
- cav1 (caveolin 1)
- cavin1b (caveolae associated protein 1b)
- ccdc80 (coiled-coil domain containing 80)
- cd2ap (CD2 associated protein)
- cdh2 (cadherin 2, type 1, N-cadherin (neuronal))
- cdo1 (cysteine dioxygenase, type I)
- cdon (cell adhesion associated, oncogene regulated)
- col12a1a (collagen, type XII, alpha 1a)
- col12a1b (collagen, type XII, alpha 1b)
- col1a1b (collagen, type I, alpha 1b)
- creb3l2 (cAMP responsive element binding protein 3 like 2)
- ddit3 (DNA damage inducible transcript 3)
- dio1 (iodothyronine deiodinase 1)
- dio2 (iodothyronine deiodinase 2)
- dusp6 (dual specificity phosphatase 6)
- elovl2 (ELOVL fatty acid elongase 2)
- eng (endoglin)
- epas1b (endothelial PAS domain protein 1b)
- erbb2 (erb-b2 receptor tyrosine kinase 2)
- esr2b (estrogen receptor 2b)
- f10 (coagulation factor X)
- fgfr2 (fibroblast growth factor receptor 2)
- fn1b (fibronectin 1b)
- fosl2 (FOS like 2, AP-1 transcription factor subunit)
- foxo1a (forkhead box O1 a)
- foxo4 (forkhead box O4)
- fzd2 (frizzled class receptor 2)
- gas6 (growth arrest specific 6)
- gna12a (G protein subunit alpha 12a)
- gpx4a (glutathione peroxidase 4a)
- heg1 (heart development protein with EGF like domains 1)
- hsd17b4 (hydroxysteroid 17-beta dehydrogenase 4)
- hspg2 (heparan sulfate proteoglycan 2)
- igf2b (insulin like growth factor 2b)
- igfbp2a (insulin like growth factor binding protein 2a)
- il4r.1 (interleukin 4 receptor, tandem duplicate 1)
- il6st (interleukin 6 cytokine family signal transduce)
- itgb1a (integrin subunit beta 1a)
- kank3 (KN motif and ankyrin repeat domains 3)
- kdr (kinase insert domain receptor (a type III receptor tyrosine kinase))
- klf6a (KLF transcription factor 6a)
- krt8 (keratin 8)
- leg1.1 (liver-enriched gene 1, tandem duplicate 1)
- leg1.2 (liver-enriched gene 1, tandem duplicate 2)
- loxl3b (lysyl oxidase like 3b)
- lrp5 (low density lipoprotein receptor-related protein 5)
- ltbp3 (latent transforming growth factor beta binding protein 3)
- macf1a (microtubule actin crosslinking factor 1a)
- met (MET proto-oncogene, receptor tyrosine kinase)
- mmp14a (matrix metallopeptidase 14a (membrane-inserted))
- mmp14b (matrix metallopeptidase 14b (membrane-inserted))
- mmp2 (matrix metallopeptidase 2)
- myh10 (myosin, heavy chain 10, non-muscle)
- myo1b (myosin IB)
- myo1cb (myosin Ic, paralog b)
- myo1ea (myosin IEa)
- myo5b (myosin VB)
- notch1b (notch receptor 1b)
- pdgfra (platelet-derived growth factor receptor, alpha polypeptide)
- pdgfrb (platelet-derived growth factor receptor, beta polypeptide)
- piezo1 (piezo type mechanosensitive ion channel component 1 (Er blood group))
- pkd2 (polycystic kidney disease 2)
- plxnb2a.1 (plexin b2a, tandem duplicate 1)
- quob (quattro b)
- rbp4 (retinol binding protein 4, plasma)
- rhoua (ras homolog family member Ua)
- sdc2 (syndecan 2)
- shbg (sex hormone-binding globulin)
- slc16a7 (solute carrier family 16 member 7)
- slc20a1b (solute carrier family 20 member 1b)
- slc26a2 (solute carrier family 26 member 2)
- slco1d1 (solute carrier organic anion transporter family, member 1D1)
- smad1 (SMAD family member 1)
- socs3a (suppressor of cytokine signaling 3a)
- sox9a (SRY-box transcription factor 9a)
- tbx2b (T-box transcription factor 2b)
- tfa (transferrin-a)
- tfr2 (transferrin receptor 2)
- tgfb1a (transforming growth factor, beta 1a)
- tgfb3 (transforming growth factor, beta 3)
- vclb (vinculin b)
- vgll4b (vestigial-like family member 4b)
- yap1 (Yes1 associated transcriptional regulator)
- zbtb4 (zinc finger and BTB domain containing 4)
- zeb1b (zinc finger E-box binding homeobox 1b)
